# RNA folding

Organism: Dictyostelium discoideum
Source: Gene Ontology annotations
Aspect: biological process
Evidence codes: IEA electronic annotation

The process of assisting in the covalent and noncovalent assembly of single or multimeric RNAs into the correct tertiary structure.

Genes annotated directly (1):
- imp4 (U3 small nucleolar ribonucleoprotein protein): involved in, IEA

Identifier: GO:0034337
Parent terms: is a cellular process
